Gene list: regulation of protein localization to cell surface (GO:2000008)
Species: Caenorhabditis elegans
Database: WormEnrichr library GO Biological Process GeneRIF Predicted zscore
Set type: genes predicted for the term from their co-expression with genes already linked to it

Genes (200):
alg-2, cht-1, gid-1, mbk-2, sax-7, let-765, pis-1, pkn-1, cdl-1, mrck-1, daf-1, gex-2, pqn-41, pat-3, sur-2, mcm-7, R09E10.5, ppm-1.D, spat-3, nurf-1, set-16, hrpa-1, dpy-22, nlr-1, unc-71,
phf-10, Y79H2A.3, F46H5.4, dpy-26, spt-5, ldb-1, ogt-1, taf-3, cpt-1, dpy-28, Y77E11A.7, coh-1, madd-2, htz-1, tlk-1, eya-1, Y50D7A.8, tsct-2, cec-5, sax-3, cbp-1, pqn-59, emb-5, noca-1, R09F10.3,
unc-84, ceh-58, top-2, sdn-1, set-26, ani-1, mcd-1, ptp-3, let-418, jmjd-2, apr-1, pqn-65, F28H6.4, ced-11, C35E7.5, inx-3, gogo-1, igcm-3, bet-1, efn-4, ZK1053.4, F53B3.5, sea-2, spc-1, xpo-1,
Y39G10AR.11, tam-1, ama-1, swsn-7, B0228.6, aat-3, T09B4.5, mel-11, F44F1.6, F12F6.1, sdc-3, zen-4, crb-1, F31A3.5, vab-1, cnt-2, unc-40, sma-1, pqn-87, prp-8, tba-1, baz-2, gei-4, unc-33, snrp-200,
magi-1, R04E5.8, pqe-1, anoh-2, scc-3, ebax-1, hrpr-1, cyk-4, dcp-66, sup-26, tres-1, K10C3.4, ztf-6, ten-1, lron-11, dlg-1, cdh-4, hcp-6, mtm-3, arid-1, rig-4, dip-2, sam-10, nono-1, rga-4,
let-711, mab-20, ddr-2, chd-7, mig-38, nrde-3, cec-8, src-1, ain-2, icp-1, citk-1, lex-1, H05C05.2, zfp-1, hmr-1, ccr-4, daf-19, gei-8, nrd-1, wnk-1, adr-1, dpy-21, capg-1, mbk-1, arrd-4,
mec-8, bltp-2, C52B9.8, lin-13, spdl-1, pqn-15, vab-15, ceh-44, cdc-25.2, unc-73, jac-1, sli-1, EEED8.15, cam-1, csk-1, swsn-4, sop-2, mep-1, let-526, srgp-1, lin-36, chd-3, pbrm-1, lin-15B, elks-1,
sdc-1, sor-1, dpy-27, plx-2, bet-2, fbxc-51, T26C12.3, afd-1, egl-27, epg-7, attf-2, tol-1, cls-3, swsn-1, ssl-1, unc-34, cfz-2, lat-1, asd-1, hmp-1, cdc-14, C06B8.7, swan-1, smc-3, hlh-2
